Transcription factor: IRF3 (interferon regulatory factor 3)
Species: Homo sapiens
Database: ChEA3, GTEx co-expression library
Content: the 300 genes whose expression follows the factor's most closely across GTEx samples

Co-expressed genes (300):
FAM193B, AKAP17A, CLK2, ATP13A1, FAM111A, UBA7, TNFRSF14, NADSYN1, CHKB, NSUN5P1, IKBKB, RAD9A, TOP3B, POLM, DDX39B, GSDMD, OFD1, PARP10, YJU2B, AUP1, RGL2, STAT6, MDM4, ZNF700, HNRNPH1,
KIFBP, TYK2, CDK3, ACIN1, OGT, TAPBP, SLC35H1, RBM39, PCED1A, PRKD2, CDK10, PRPF3, ARRDC1, MOGS, ENGASE, TAF1C, TMEM259, CPNE1, D2HGDH, CLASRP, CDK5RAP3, SKIC2, GGA3, NXF1, RPS9,
RPL28, TEPSIN, CXXC1, AHSA2P, PABPC1L, PHYKPL, SPIRE1, TAFAZZIN, PHF11, ATF6B, RABEP2, DPH7, METTL17, RBM5, XRCC3, ANKZF1, GGA2, VPS28, PSMA3-AS1, RHOT2, FCHSD1, BRMS1L, ARHGEF1, ALDH16A1, METTL25B,
PNKP, UNK, MYO15B, TRADD, GTF2H5, BTN3A1, RSRP1, SLC75A1, SIGIRR, TMCO4, SPRYD7, TRABD, PSD4, HEMK1, SRSF2, RPL18, GPR108, NOP53, AKTIP, RBM6, NKIRAS1, PNN, SRSF6, MTMR9, LRP5L,
PBX2, PTBP1, ZNF266, CCNL2, PARP12, LIG1, SRSF7, POLR2H, PRR14, HEXD, NEK8, RPL27A, RBCK1, ERCC5, CRTC2, TTC31, TRIM23, CNOT3, RPS27, HDAC1, ALG13, GUSB, CTC1, GAK, ZFYVE9,
UBE2V2, ANKRD49, TCIRG1, BTN3A3, BTN3A2, PCGF3, WDR27, RPS11, RNF44, ARMC1, EEF1D, RTL6, RRAGA, ADPGK, HLA-F, FBXL17, VPS37A, GHDC, TSN, ZFR, TAF13, ELOC, PCMT1, MOV10, EMC4,
LEMD2, OPA1, PHF12, STRAP, PTPN11, SGSM3, FBXW11, DIDO1, DDX56, HNRNPD, DNM1L, NDOR1, RPS19, RNF213, WBP4, EML3, PRKCSH, FHIP2B, KHNYN, PSME1, VPS16, GSAP, DENND2D, TTC17, CTDSP1,
METTL3, PTPN18, ISCA1, ZNF589, ARHGAP8, PFDN1, TAPBPL, C2orf69, RPL11, ATAD3B, TRMT1, ANKHD1, ZNF384, RACK1, PAIP2, ITFG2, RPS27A, PFDN4, PPOX, SF3B1, MEN1, DNAJA2, SGSH, MSANTD2, CLN3,
RNPEP, KIF1B, COPS8, CD99L2, FAM168B, TSEN54, ATP2A3, RPS28, FCSK, SP140L, ZNF335, KHDC4, SRSF4, THAP10, ARAP1, RPL19, IST1, MAN2C1, CWC27, EML4, HBS1L, RPL8, PHAX, TTC1, CLK3,
VBP1, GSTK1, RAB2A, E2F5, SLC4A1AP, LIN52, RPS3, PAIP1, LUC7L, NLRC5, XAB2, SMIM13, RPS6KC1, RBM19, ATG16L2, SNAPC5, PGGHG, FAM50B, EID2, TIAL1, ZFAND2B, TEX2, ZNF583, MED12, WDR6,
ACTR6, CORO1B, VMAC, HPF1, ZNF600, B4GALT3, ATP6V1E1, TTLL3, STX16, MSANTD4, RNF14, PRKN, RPL32P3, ERP29, AKAP6, NLGN1, OGFR, SRSF1, SRRM2, EIF4E, PCNX3, OTUD6B-AS1, NGRN, LMF2, RPS15,
CGRRF1, TRMT2A, FNBP4, ZBTB48, TMUB2, RPL18A, POFUT2, RPL10, DDX1, NPIPB5, ACYP2, TTC7B, LSM8, COPS4, BMERB1, ACCS, U2AF2, AP5Z1, TRAPPC13, HCP5, LYRM7, FBXL8, KIAA0232, TSLIG3B, TUBGCP2
